Transcription factor: HOXB13 (homeobox B13)
Species: Homo sapiens
Database: ChEA3 tissue library, hematopoietic
Content: genes co-expressed with the factor in samples of this tissue

Co-expressed genes (300):
LCN15, USP9YP15, TMT1AP1, RP11-529A4.16, RP11-110F24.1, DEFB135, RP11-134C1.1, IFNWP18, TNRC18P2, RYR3, USP9YP36, RP11-98L5.5, IFNA16, AC073143.1, ADAM20P2, RP11-326K13.2, OR7A15P, TNRC18P3, RP11-500G9.1, CTD-2367A17.1, OR6C76, RP11-15D14.1, GRXCR1, ATP8B5P, OR5T2,
OR14J1, RP11-511B23.4, RP11-196G18.1, CEACAM20, SPATA31E2P, EI24P1, RP11-160C18.5, KRT31, VN1R46P, RPL29P25, DEFB134, VTI1BP2, SCNN1G, RP11-256G5.1, RP11-93O14.1, FAM166AP2, RP11-550A18.1, RPS6P23, FAM231A, FBXO44, TRIM60P15, PRKY, VGLL2, ROBO1, RPS17P15,
TRBV12-5, OR10R1P, TMEM61, ARF4P4, SPATA9, AC007326.9, AC006153.3, SPP2, AC018696.4, CH17-333M13.2, MYOG, RP11-285M22.2, ZFAND6P1, TMEM212, SRARP, MTRF1LP1, LRRC57, ODF2L, OR5AN2P, RP11-114M1.3, RAET1L, CACNG6, TLN2, RP13-210D15.4, NUTM2F,
NUP58P1, AC005086.3, RP11-243J16.8, RP4-701O16.5, STAP2, IYD, C6orf132, DAO, ACYP2, SLC9A4, ADAM32, MIPOL1, OR9I1, PDE6A, SLC35E3, SLC35F4, RP11-244K5.6, CEP43, RPSAP64, RMDN1, ITIH5, RP11-515E23.1, PRDM5, SHROOM2, KRT8P10,
EIF3KP2, PAPOLB, KCNE4, RP11-272P10.3, STPG1, IGKV2-19, CH507-145C22.2, RP11-702F3.2, TRMT9B, C13orf42, R3HDML, CHURC1-FNTB, ADAM21P1, CLRN1, SLC5A11, PGBD4, SEPTIN12, PXYLP1, SLC6A17, ADGRF1, FRK, TNFRSF9, RP13-52K8.1, SFTPB, SBSPON,
QNG1, AGXT, SLFN12L, ZNF554, RP1-34L19.1, PSMA2P2, SSPOP, RPL30P10, SLC24A2, OR6C64P, INS, ETFBKMT, TMEM202, FGFR4, KSR2, SBF2, IL36A, TPK1, RP11-10O17.1, OR1E2, TMEM182, OR6C65, MYO15A, INTU, GPR157,
TLE1, SLC2A11, MGAT4C, RP5-1063M23.3, KCNH6, PPP5D1P, SPATA31F3, TTC1, ZNF519, RBM43, CACNG8, MIR9-1HG, DNAH17, ZC3H11D, WDPCP, LPAR3, ZBTB8B, HSPA8P18, RP11-333E13.4, GLCE, ZFP42, PCDHB1, LINC03042, TFPI, DNAAF4,
TACC2, CCNT2P1, LINC02898, SHISA9, ARPIN, GALR1, SBK1, CFAP221, CFAP54, TMEM68, RAD9B, RP11-286N22.8, EFCAB3, ZNF674, GHR, GRIK2, PCARE, TTC7B, SLC4A8, ICE2P2, P3H1, CHST6, ZNF382, ANKRD2, FTO,
CYB5R2, RP11-536C10.3, SLC25A16, SERPINA10, PXMP4, DENND2C, SH2D3A, PRELP, RP11-310N16.1, MSANTD1, CA5A, ASTN2, TRIM73, ERBB2, PCDHB9, SULT1B1, TATDN3, MORC4, RP11-857B24.2, PLPP2, SAG, HYAL4, BCL7C, EML1, RPP14,
STK3, FGF13, UGGT2, ADAD1P2, KCNB1, LIPG, CCDC30, CACNB3, GPLD1, NFU1, ZNF713, HAMP, RP1-274L7.4, SSTR2, WFDC1, IFT22, ZNF114, CACNA1A, RERG, GEMIN6, ZNF37BP, AMN1, FSIP2, GK5, ANKS1B,
DCHS2, ANKRD36BP2, RP3-428A13.1, RIMS2, DMWD, RP11-216M21.8, SYTL2, CATSPERG, CLCN5, ADAMTSL3, WTIP, DMKN, ACSM2A, AC084121.17, BMPR1A, RBM22P2, CHST12, EFCAB12, SYT5, DACT3, RCN1P2, GPR137C, CYP4F8, RP11-468N14.3, TMEM40,
PKD1L2, RP11-80F22.16, OR6C73P, GTF2IRD2B, SWSAP1, NME7, HELB, TBL1XR1, ZNF891, TEX9, SPATA19, PLEKHH1, SPIRE2, BNIP5, SCN3B, ZNF625, MYLK3, ATP6V0D2, ADAMTS4, KIAA1328, OCA2, CNNM1, RP11-468N14.7, RPH3A, KRT78
